Gap-filling DNA repair synthesis and ligation in TC-NER
Rattus norvegicus, Reactome, Enrichment Map gene sets

Identifier: R-RNO-6782210.1
Note: members projected from human orthologs

Genes (58):
- AC109542.1
- Xrcc1 (X-ray repair cross complementing 1)
- Pold1 (DNA polymerase delta 1, catalytic subunit)
- Lig3 (DNA ligase 3)
- Ercc3 (ERCC excision repair 3, TFIIH core complex helicase subunit)
- Pole3 (DNA polymerase epsilon 3, accessory subunit)
- Gtf2h5 (general transcription factor IIH subunit 5)
- Cul4b (cullin 4B)
- Uvssa (UV-stimulated scaffold protein A)
- Ercc6 (ERCC excision repair 6, chromatin remodeling factor)
- Usp7 (ubiquitin specific peptidase 7)
- Lig1 (DNA ligase 1)
- Aqr (aquarius intron-binding spliceosomal factor)
- Ddb1 (damage-specific DNA binding protein 1)
- Ubc (ubiquitin C)
- Gtf2h1 (general transcription factor IIH subunit 1)
- Gtf2h2 (general transcription factor IIH subunit 2)
- Polr2a (RNA polymerase II subunit A)
- Gtf2h3 (general transcription factor IIH subunit 3)
- Cdk7 (cyclin-dependent kinase 7)
- Pold2 (DNA polymerase delta 2, accessory subunit)
- Polr2j (RNA polymerase II subunit J)
- Tcea1 (transcription elongation factor A1)
- Polr2g (RNA polymerase II subunit G)
- Pole4 (DNA polymerase epsilon 4, accessory subunit)
- Pold3 (DNA polymerase delta 3, accessory subunit)
- Rfc5 (replication factor C subunit 5)
- Polr2f (RNA polymerase II, I and III subunit F)
- Rps27a (ribosomal protein S27a)
- Rpa1 (replication protein A1)
- Rpa3 (replication protein A3)
- Rfc2 (replication factor C subunit 2)
- Pole2 (DNA polymerase epsilon 2, accessory subunit)
- Cul4a (cullin 4A)
- Pole (DNA polymerase epsilon, catalytic subunit)
- Zfp830 (zinc finger protein 830)
- Rfc1 (replication factor C subunit 1)
- Ercc2 (ERCC excision repair 2, TFIIH core complex helicase subunit)
- Rpa2 (replication protein A2)
- Polr2b (RNA polymerase II subunit B)
- Ubb (ubiquitin B)
- Ubbl1 (ubiquitin B like 1)
- Polr2d (RNA polymerase II subunit D)
- Isy1 (ISY1 spliceosome associated protein)
- Polk (DNA polymerase kappa)
- Ccnh (cyclin H)
- Polr2i (RNA polymerase II subunit I)
- Pold4 (DNA polymerase delta 4, accessory subunit)
- Rfc4 (replication factor C subunit 4)
- LOC120098305 (DNA-directed RNA polymerases I, II, and III subunit RPABC3-like)
- Mnat1 (MNAT1 component of CDK activating kinase)
- Polr2e (RNA polymerase II, I and III subunit E)
- Rbx1 (ring-box 1)
- Polr2c (RNA polymerase II subunit C)
- Xab2 (XPA binding protein 2)
- Pcna (proliferating cell nuclear antigen)
- Rfc3 (replication factor C subunit 3)
- Prpf19 (pre-mRNA processing factor 19)
